Purkinje fiber cell, heart
Homo sapiens, Human Reference Atlas ASCT+B tables

Located in: left ventricle myocardium; cardiac muscle tissue of interventricular septum; right ventricle myocardium; moderator band
Organ: heart

Gene markers (2):
- GJA5 (gap junction protein alpha 5)
- HCN4 (hyperpolarization activated cyclic nucleotide gated potassium channel 4)
